DNA polymerase binding
Drosophila melanogaster, Gene Ontology annotations

Binding to a DNA polymerase.

Identifier: GO:0070182
Parent terms: is a enzyme binding
Aspect: molecular function
Evidence codes: IBA biological aspect of ancestor; IDA direct assay; IPI physical interaction; ISS sequence or structural similarity

Genes annotated directly (7):
- CDK2AP1 (CDK2-associated protein 1): enables, ISS
- dup (double parked): enables, IBA
- Fancd2 (Fancd2): enables, IBA
- nopo (no poles): enables, IPI with PolH PMID:24553286
- PCNA2 (Proliferating cell nuclear antigen 2): enables, IDA PMID:17087725; IPI with PolD1 PMID:17087725; IPI with PolE1 PMID:17087725
- Rrp1 (Recombination repair protein 1): enables, IPI with PolZ1, PolZ2 PMID:16507570
- Rtel1 (Regulator of telomere elongation helicase 1): enables, IBA
